Organism: Gallus gallus
Source: miEAA, miRBase Seed family mature

microRNAs (1):
gga-miR-6707-5p

microRNA set: CUGGAAC
